# GOBP_ESTABLISHMENT_OF_LEFT_RIGHT_ASYMMETRY

Organism: Mus musculus
Source: MSigDB 2026.2.Mm, GO biological process

establishment of left/right asymmetry

Members (8):
Ciroz, Ccdc39, Cirop, Dnaaf2, Enkur, Cfap52, Pierce1, Cfap45

Exact source: GO:0061966
